# cell development

Organism: Bos taurus
Source: Gene Ontology annotations
Aspect: biological process
Further genes annotated only to more specific terms: 950
Evidence codes: IBA biological aspect of ancestor; IEA electronic annotation

The cellular developmental process in which a specific cell progresses from an immature to a mature state. Cell development start once cell commitment has taken place.

Genes annotated directly (1):
- AXIN2 (axin 2): involved in, IBA

Genes annotated directly: involved in, IEA (13):
IL21, YY1, SMC4, INHBA, LAMA5, TREM2, SHH, JAG1, MET, SMC2, FARP2, MEGF10, MECP2

Identifier: GO:0048468
Parent terms: is a anatomical structure development; is a cellular developmental process; part of cell differentiation
Child terms with annotated genes: chondrocyte development (4); epithelial cell development (58); osteoblast development (3); corneocyte development (1); germ cell development (178); programmed cell death involved in cell development (1); mesenchymal cell development (4); glial cell development (45); hemopoiesis (251); eosinophil differentiation (3); cell maturation (72); developmental cell growth (33); myoblast development (1); neuron development (380); stem cell development (26); muscle cell development (72); cardiac cell development (22); chorionic trophoblast cell development (1); establishment of blood-brain barrier (3); pigment cell development (1); renal interstitial fibroblast development (2); mesangial cell development (3)
